Organism: Homo sapiens
Source: miEAA, NPInter mature

microRNAs (4):
- hsa-miR-409-5p
- hsa-miR-296-3p
- hsa-miR-370-3p
- hsa-miR-877-3p

microRNA set: NONHSAG024317
